Gene set: HCC1187
Species: Homo sapiens
Database: Harmonizome dataset CCLE Cell Line Gene CNV Profiles
Description: disease: primary ductal carcinoma (Cell Line Ontology, CLO_0003632)
Set type: cell line
Association: gene-cell line associations by copy number variation of gene across cell lines
Measurement: copy number variation by microarray

High copy number (751):
CNTNAP4, NUTM2A, SNORD103A, SNORD103B, SNORD103C, F2RL3, SIN3B, GALNT18, FCGR1CP, PUM1, TSPAN14, HESX1, IL17RD, APPL1, ETV6, MIR187, MAT1A, DYDC2, DYDC1, SH2D4B, PRXL2A, RRM2, PPIAL4E, SERTM2, TTLL7,
PLAC9, TMEM254, TMEM254-AS1, ANXA11, PDE4A, NBPF9, SFTPA2, LOC645166, NRG3, MBL1P, SFTPD, LOC642361, LOC100288974, LINC00857, NCR2, MIR4641, FOXP4, MDFI, CPAMD8, PPIF, ZCCHC24, ZMIZ1-AS1, RGS21, NBPF15, LINC00856,
RPS24, POLR3A, PGC, TFEB, FRS3, TOMM6, PRICKLE4, ZMIZ1, NBPF14, RPP38, RPP38-DT, PPIAP30, GUCY2F, NXT2, OLAH, ACBD7, MINDY3, MIR3978, SNORD96B, FRAS1, TRERF1, MED20, BYSL, USP49, MIR1298,
MIR1911, XAGE5, LOC388692, NBPF10, NMT2, FAM171A1, PSMD10, ACSL4, KCNE5, MIR5087, CAPN6, TMEM164, DCX, CRIPTO3, ITGA8, CUBN, EBLN1, LOC100130992, GUCA1B, MRPS10, C6orf132, GUCA1A, TAF8, CCND3, MIR4329,
MIR1912, AMOT, MIR1264, SNORA35, MIR764, MIR448, BEND3P3, SPANXN5, KEAP1, RPTN, TCHHL1, S100A11, TCHH, HRNR, S1PR5, EIF5AL1, ECHDC3, GJA8, USP6NL, DNAJC1, LINC00710, SFTA1P, ARL5B, CDNF, SUV39H2,
CELF2-AS2, NSUN6, HSPA14, SPAG6, LOC100499489, KLF6, DIP2C-AS1, MIR5699, ST8SIA6-AS1, RSU1, VSIG1, TSC22D3, COL4A6, ATG4A, TRDMT1, TUBB8, GJA5, XAGE3, OTUD4, RTL9, CHRDL1, HACD1, COMMD3, SMAD1, IDI2-AS1,
IDI1, GTPBP4, IDI2, NGRN, WDR37, H3C13, FCGR1A, H2BC20P, OR52N1, S100A10, THEM5, THEM4, LOC100132111, C2CD4D, LINGO4, RORC, TDRKH, RIIAD1, OAZ3, MRPL9, HJV, CIB1, SEMA4B, GDPGP1, TTLL13,
MIR554, CGN, UPF2, TUFT1, MIR4675, GPHRB, SF3B4, MTMR11, PITRM1-AS1, PITRM1, SLC39A12-AS1, MIR4480, SLC39A12, DCLRE1C, CELF2, FAM107B, VIM, IRS4, POGLUT3, MID2, AMMECR1, NUDT5, TIMM8A, DRP2, TAF7L,
CENPI, CSTF2, COMMD3-BMI1, BMI1, LOC283070, CDK11A, CDK11B, SLC35E2A, PROSER2-AS1, PROSER2, LARP4B, MIR1915HG, MIR1915, PDZK1, PHYH, MCM10, UCMA, SKIDA1, LHFPL1, KDM5C, GPR173, TSPYL2, CELF3, SNX27, ZCCHC12,
DOCK11, CAMK1D, NUDT17, GNRHR2, RBM8A, CDC42SE1, MLLT11, C1orf56, TIPE2, SEMA6C, POLR3C, LYSMD1, TXNIP, GABPB2, OTUD7B, PEX11B, LOC100131047, DNAH8, PIAS3, RAB9B, ANKRD35, PDIA3P1, CHD1L, NEBL-AS1, SFMBT2,
OPTN, TRPC5OS, TRPC5, CACNB2, GPRASP1, GPRASP2, ARMCX5, GPRASP3, ARMCX5-GPRASP2, NXF4, TMSB15A, TEX13A, LOC643486, ST8SIA6, ZMYND11, ACP6, TEX13B, BCL9, SELENBP1, ITIH5, SETDB1, CDC123, CD160, MIR1265, RPA4,
GLA, HNRNPH2, SYTL4, SRPX2, TNMD, NOX1, PFKP, CCDC3, GPHRA, PLS3, IQSEC2, SSX8P, SSX7, ANXA9, PRPF18, CERS2, MINDY1, BNIPL, PRUNE1, BEND7, NEDD9, TNFAIP8L2-SCNM1, MIR1277, WDR44, LONRF3,
IL13RA1, SCNM1, ANKRD34A, POLR3GL, LIX1L, METTL21C, TPP2, PLXDC2, H2AC20, H2AC21, H2BC21, ITGA10, PLP1, PRKAB2, LINC00624, FMO5, PSMB4, NEBL, PLEKHO1, PRKCQ-AS1, ALG13, PRKCQ, TCEAL6, BEX5, ZMAT1,
TCEAL2, NXF5, RAB40AL, LINC00630, ITIH2, KIN, ATP5F1C, TAF3, GATA3-AS1, GATA3, PRPS1, PAK3, ARMCX1, ARMCX6, ARMCX4, RPL36A, BTK, RPL36A-HNRNPH2, TSPAN6, MIR548AN, SLC6A14, CT83, VPS72, DIP2C, TMOD4,
SEPHS1, LINC00701, PRPF3, C1orf54, APH1A, CA14, ANP32E, CIART, MLLT10, SEPTIN6, NKRF, PI4KB, RFX5, ZNF687, PSMD4, PIP5K1A, MEIG1, BEX1, BIVM, POGLUT2, TEX30, LRTM3, LINC00700, RBMXL3, HTR2C,
LUZP4, LOC286437, ZCCHC18, BOLA1, SV2A, GLRA4, TMEM31, POGZ, C11orf65, LOC728989, PWWP3B, RIPPLY1, CLDN2, C1QL3, COL4A5, VPS45, ARMCX3, ARMCX2, PCDH19, AGTR2, OR52N5, FRMD4A, FALEC, ECM1, MRPS21,
SFTPA1, SLC25A5, SLC25A5-AS1, PGRMC1, MIR766, STEEP1, UBE2A, NXF3, LOC399715, IL15RA, FBH1, ANKRD16, FAM199X, ESX1, STAM, MIR3155B, MIR3155A, RBM17, CTSK, IL2RA, HYDIN2, GDI2, RADX, PTER, TCEAL4,
TCEAL3, TCEAL1, MORF4L2, MORF4L2-AS1, CTSS, ENSA, GOLPH3L, MCL1, MIR4257, ADAMTSL4, HORMAD1, LINC00707, SUSD1, TARS2, RPRD2, KIAA1210, UPF3B, RNF113A, NDUFA1, SOWAHD, SNORA69, RPL39, KLHL13, PEF1, COL16A1,
RNF115, IL13RA2, LDC1P, LRCH2, GRIA3, XRCC6P5, ADARB2-AS1, DDAH1, CUL4B, RNF128, NRK, SERPINA7, PFKFB3, TBC1D8B, GMDS, TREML5P, TREML4, TREM1, NKAIN1, SNRNP40, RBM41, CALML5, UCN3, TUBAL3, CALML3,
NET1, SERINC2, XKRX, ADARB2, ASB13, ATP1B4, NKAPP1, TMEM255A, RHOXF1, ZBTB33, LINC01226, HCRTR1, TINAGL1, BEX4, ZCCHC17, LCK, SLC25A53, MARCKSL1, TSSK3, FAM229A, BSDC1, AKR1C8, MIR4254, CT47A6, CT47B1,
CT47A9, GLUD2, CT47A5, CT47A3, CT47A4, CT47A7, CT47A2, CT47A12, CT47A11, CT47A8, CT47A1, CT47A10, C1GALT1C1, MCTS1, TCEAL9, BEX2, TCEAL7, BEX3, SLC25A43, FABP3, NUP62CL, DNAAF6, PTBP3, TASOR2, LINC00705,
MANCR, AKR1C4, AKR1C3, KPNA6, TCEAL5, TCEAL8, MRGPRX1, TMEM234, MTMR9LP, IQCC, DCDC2B, FAM167B, EIF3I, CCDC28B, TXLNA, HDAC1, ZBTB8B, ADGRB2, LAMP2, PKD1P1, CSMD2-AS1, HMGB4, RTL4, AKR1E2, AKR1C6P,
C1orf94, SEC61A2, TRMT2B, ARL13A, SH2D3A, GPR108, TRIP10, NKAP, TMEM39B, LOC100130264, AKR1C1, FNDC5, S100PBP, TUBB4A, TNFSF9, KHDRBS1, CD70, TNFSF14, C3, GTF2F1, ACER1, PSPN, CLPP, ALKBH7, RAB40A,
SLC25A41, MIR3940, KHSRP, DHTKD1, TSLIG1, FAM226B, FAM226A, AKR1C2, SPOCD1, TMEM35A, ZBTB8A, SLC24A3, HPCA, TMEM54, NRTN, C1orf216, CLSPN, RBBP4, MIR3605, NHSL3, YARS1, SYNC, TRIM62, AK2, AZIN2,
SFPQ, NCDN, KIAA0319L, NAPG, SLC25A23, APCDD1, LOC100128568, NDUFA11, CAPS, VMAC, AKAP14, RANBP3, IL1RAPL2, CXXC1, CFAP53, MBD1, MIR4320, SKA1, MYO5B, TXNDC2, VAPA, RNF19B, ZNF362, ZSCAN20, PSMB2,
AGO4, PHC2, TFAP2E, CSMD2, RAB31, ACSBG2, ZMYM4, FUT6, CRB3, RFX2, PTP4A2, VAV1, FUT3, FUT5, RPL17, SNORD58A, SNORD58C, MIR1539, SNORD58B, SCARNA17, GJB4, GJB5, RPL17-C18orf32, C18orf32, ACAA2,
MAPK4, MRO, PIEZO2, ME2, ELAC1, LIPG, AGO1, LOC100128573, PEX11G, SAXO5, ALG10, PPP4R1, TWSG1, RALBP1, MLLT1, CD209, LINC01630, CLEC4M, CLEC4G, ZBTB7C, DMRTA2, CLEC4GP1, GJA4, GJB3, ZMYM1,
LOC653160, TMEM35B, MEX3C, ZNF358, MCOLN1, AQP4-AS1, FCER2, PCP2, PET100, XAB2, CAMSAP3, RNF11, C1orf185, DENND1C, DCC, GPX7, FLJ22184, LYPLA2P2, ADPRS, COL8A2, TEKT2, HDHD2, NDUFV2, EVI5L, IER3IP1,
ANKRD12, MIR4743, SMAD2, ATP5F1A, AGO3, ARHGEF18, EPS15, CC2D1B, ORC1, PRPF38A, ZMYM6, AQP4, RETN, STXBP2, TRAPPC5, MCEMP1, ARK2N, CHST9, SNORA37, PNPLA6, MBD2, STARD6, POLI, C18orf54, ZFYVE9,
ZYG11A, TTC39A, CDKN2C, HAUS1, CTXN1, SNAPC2, TIMM44, TGFBR3L, MIR4529, LRRC8E, MAP2K7, NRDC, MIR761, SHISAL2A, OSBPL9, MIR5583-2, MIR5583-1, DMRTB1, TRABD2B, COA7, ZYG11B, PIAS2, DYM, SLC25A3P1, CYP4A11,
MIR4486

Low copy number (638):
FBXL20 SENP8 SYNE2 SLC2A12 RHOJ DIO2-AS1 WDR89 GPHB5 HMGA1P7 F8 PPP2R5E SGPP1 MYO9A RPL23AP32 PCBP1 PCBP1-AS1 LINC01816 MXD1 ASPRV1 SRP72 FAM91A1 FER1L6-AS1 TMEM65 KRT16P3 SCN1A
LTBP1 TRIB1 SLC35A3 MIR5698 PLPPR4 MIR137 MIR2682 ZBTB46 MIR553 VCAM1 LRRC39 GPR88 DBT RTCA LINC01349 EXTL2 RNF139 NDUFB9 TYW2 TATDN1 SNX7 ZNF572 LINC00964 SQLE WASHC5
SGK1 CMKLR1 PSME4 SLC15A4 LINC00861 SLC71A1 RNPC3 ACTG1P4 AMY2B FRRS1 MIR137HG LOC729987 TRMT13 DPH5 CDC14A ANXA13 SASS6 BRI3BP ALPG PLPPR5 NSMCE2 DNAJA1P5 S1PR1 SLC30A7 HENMT1
PRPF38B EEIG2 PALMD OR51A7 SPATA42 FNDC7 GPSM2 GNAT2 MIR197 GPR61 ATXN7L2 AMPD2 CYB561D1 SYPL2 GNAI3 SCARNA2 TMEM167B PSMA5 TAF13 CELSR2 PSRC1 SARS1 MYBPHL VAV3-AS1 PRMT6
LOC100129620 RTN4 CFAP74 OLFM3 ASCC3 AMIGO1 SORT1 CFAP276 ELAPOR1 GSTM4 UBL4B ALX3 SLC6A17 EPS8L3 GSTM3 GSTM5 PRR5 SPTBN1 MOV10 PPM1J TAFA3 RHOC CAPZA1 LOC643441 AKR7A2P1
SLC16A1 AP4B1-AS1 PTPN22 BCL2L15 PHTF1 AGL RBM15 NUP62 IL4I1 FAM153B LOC100129138 MIR4256 STRIP1 CSF1 AHCYL1 CTTNBP2NL RSBN1 CSDE1 NRAS SIKE1 DCLRE1B HIPK1 AP4B1 STXBP3 KCNA2
KCNA3 KCNA10 LAMTOR5 CYMP PROK1 WNT2B COL11A1 DRAM2 CEPT1 LRIF1 CD53 ST7L LOC440600 CIMAP3 FER1L6 BCAS2 DENND2C SYCP1 AMPD1 TRIM33 SLC16A4 MAGI3 CLCC1 CHI3L2 DENND2D
OCLN KCNC4 SYT6 PDHA1 SCARNA9L MAP7D2 RPS6KA3 EIF1AX MIR23C GLT1D1 EML6 RAP1A INKA2-AS1 SLC25A24 OLFML3 PHKA2-AS1 PHKA2 MOSPD2 FANCB MTSS1 C1orf162 WDR77 OVGP1 ATP5PB LINC01160
DDX20 FAM9C LOC729609 CNKSR2 PHEX-AS1 KLHL34 MBTPS2 YY2 SMPX CBLL2 RS1 CDKL5 BEND2 SCML1 RBBP7 TXLNG NBPF6 GEMIN8 LINC01203 GS1-600G8.3 ATXN3L MDGA2 TMSB4X TLR7 BCLAF3
INKA2 PGBP SMS PHEX PRDX4 CXorf58 EIF2S3 ZFX SAT1 SUPT20HL1 ZFX-AS1 SUPT20HL2 LRIG2 MIR548AX S100G INE2 CA5B ZRSR2 EGFL6 TRAPPC2 RAB9A ARX SCARNA23 SORCS1 HCCS
MSL3 DDX53 KLHL15 APOO PTCHD1 SCML2 RAI2 PPEF1 MIR4768 SYAP1 AP1S2 CA5BP1 BMX GLRA2 OFD1 TCEANC AGBL1 PER3 WDR47 MAGEB6 AMELX KCND3 NHS REPS2 GRPR
CLTRN ACE2 ASB11 ADORA3 MC3R MAGEB18 VENTXP1 GOLGA6L6 GOLGA8CP TBC1D3H CAPRIN1 CTPS2 VEGFD PIGA POLA1 RTF2 FAM209B GCNT7 FAM209A CASS4 AURKA CSTF1 MIMS2 GPAT4 DPYD
NBEAP1 GPM6B RETREG1 CIMIP1 CHIA TFAP2C CIMIP6 LINC01193 CBLN4 VAV3 MAPRE1 SPO11 MTRNR2L3 SUMO1P1 HELZ2 TSPYL6 ACOT9 PDK3 CD99P1 CD99 LINC00102 ZNF217 LOC646214 ZBP1 BPIFB2
NTNG1 BPIFA2 BPIFA4P BPIFB6 PPP4R1L BPIFB3 RBM38 MIR4325 SH3KBP1 PTK6 FNDC11 SRMS BPIFA1 BPIFB1 SALL4 ZBED1 DHRSX PFDN4 HERC2P3 ADGRG2 ZFP64 MIR4532 PPDPF PMEPA1 PCK1
IL3RA ASMTL-AS1 SLC25A6 CSF2RA CRLF2 MIR3690 ASMTL P2RY8 AKAP17A ASMT CTCFL DNMT3B CHIAP2 BMP7 ADGRB3 RAE1 STMN3 NFS1 ROMO1 GNAS MAP3K15 MIR296 TNFRSF6B GNAS-AS1 MIR298
LINC01088 FAM9A FAM9B VCX3A EEF1A2 ASB9 PPP2R3B ZGPAT LINC00685 GTPBP6 PLCXD1 LIME1 SLC2A4RG AKNAD1 LOC100506384 CXADRP2 SNTA1 SUN5 CHEK2P2 STX16 NPEPL1 STX16-NPEPL1 BPIFA3 RBM39 RAB22A
VCX3B MIR3194 BPIFB4 GOLGA8B RBM12 CDK5RAP1 C20orf173 LOC100288814 CTSO DPM1 MOCS3 MIR645 KCNG1 BCAS4 RIPOR3 PARD6B PXMP4 ZNF341 MIR4770 SPATA2 SOX18 TRERNA1 TCEA2 LKAAEAR1 RGS19
NELFCD COL20A1 CEBPB UBE2V1 PEDS1 PEDS1-UBE2V1 CHRNA4 MIR941-3 MIR941-2 MIR941-1 MIR941-4 ARFRP1 KCNQ2 TPD52L2 ABHD16B MIR4326 ARFGAP1 FLJ16779 MIR124-3 C20orf204 MIR4758 YTHDF1 NKAIN4 MIR3196 BIRC7
MIR647 UCKL1-AS1 UCKL1 PRPF6 ZNF512B SAMD10 MIR1914 MIR4533 APCDD1L PPP1R3D FAM217B SYCP2 RTEL1 RTEL1-TNFRSF6B CPNE1 CEP250 SPAG4 ERGIC3 CHMP4B CABLES2 RPS21 RBBP8NL LINC01056 LINC00029 DLG2
ARSH MIR1257 CYP24A1 NECAB3 ACTL10 C20orf144 E2F1 NPBWR2 RNF114 EDN3 GDF5 CTSZ ATP5F1E ZNF831 SHOX OPRL1 SACK1C MIR646HG MYCBP2-AS1 EIF2S2 ADNP NDFIP2-AS1 NORAD MRGBP OGFR
CBFA2T2 VAPB CDH26 SPRY2 BTF3P11 SNORD12C ZFAS1 SNORD12 SNORD12B TLR8-AS1 TLR8 RALY MIR4755 BHLHE23 POU4F1 ARSD ARSL RBM26 RBM26-AS1 PSMA7 FBXL3 LOC389906 HRH3 ADRM1 LAMA5
SLC9A8 MMP24 EPHA3 PRELID3B SLMO2-ATP5E TUBB1 DNAJC5 LINC00433 SLITRK6 ASIP SLITRK5 MIR4500 EIF6 FGF12 ARFGEF2 AHCY DPH3P1 COL9A3 TCFL5 MIR133A2 SLCO4A1-AS1 SLCO4A1 NDFIP2 SCAND1 MAP1LC3A
MIR644A DYNLRB1 TP53INP2 PIGU MIR651 DOK5 KCTD12 ZNFX1 KCNB1 ATP9A GPR143 DDX27 MIR3665 LINC00331 OBI1 PHF20 NCOA6 CLN5 DIAPH3-AS2 LSM14B LINC01546 MXRA5 UQCC1 NME7 MTG2
SLITRK1 TRPC4AP PROCR LINC00351 EDEM2 LINC00494 GID8 SLC17A9 MIR499A MYH7B MIR499B GSS HMGB3P1 ACSS2 LINC00659 CNBD2 APCDD1L-DT MIR3169 ANOS1 ITCH PCDH20 MIR1-1 CRMA LMO7DN CSE1L
SLAIN1 MIR4500HG B4GALT5 SCEL OSBPL2 LINC00446 AAR2 EPB41L1 DIDO1 GATA5 UCHL3 COMMD6 FER1L4 CT45A1 SS18L1 PTPN1 DIAPH3-AS1 GRID1 TSHZ2 SNAI1 RNU6-69P PREX1 MIR1-1HG DIS3 NFATC2
VCX2 STAU1 PTGIS KCNK15 CCN5 MYCBP2 TMEM132C BORA PCDH9-AS3 ATXN8OS MIR3646 TTPAL MZT1
